Gene set: cephalocele
Species: Homo sapiens
Database: Harmonizome dataset HPO Gene-Disease Associations
Description: A congenital defect in the skull, whereby there is a protrusion of part of the cranial contents through a congenital defect in the cranium, usually covered with skin or mucous membrane. The term encephalocele refers to a subclass of these lesions in which brain tissue protrudes through the defect. (Human Phenotype Ontology, HP_0011815)
Link: http://compbio.charite.de/hpoweb/showterm?id=HP:0011815
Set type: phenotype
Association: gene-phenotype associations by mapping disease genes to disease phenotypes
Measurement: association by data aggregation

Genes (81):
OFD1 POMK FGFR1 B3GALNT2 ALX4 NOTCH1 LCA5 TCTN2 ESCO2 TULP1 TMEM67 WDPCP RPGRIP1L RPE65 RDH12 TMEM237 IQCB1 CYP26B1 CRPPA AHI1 CEP290 MKS1 TMEM138 LARGE1 B9D1
DOCK6 FKRP INPP5E POLR1D CEP41 NMNAT1 TCTN3 FKTN CSPP1 RD3 CRX KIF7 SPATA7 RBPJ TMEM231 COL18A1 LRAT FGFR3 B3GNT1 B9D2 IMPDH1 AIPL1 ARL13B GUCY2D MSX2
POMGNT1 POMT2 POLR1C ZSWIM6 NPHP1 GDF6 TCOF1 COL4A1 FRAS1 CC2D2A LAMB1 POMT1 POMGNT2 FREM2 RXYLT1 KCNJ13 EOGT FLNB ALX3 HOXD13 RPGRIP1 VSX1 CPLANE1 FLNA TCTN1
GRIP1 CRB1 ZNF423 PDE6D TMEM216 ARHGAP31
